# aplasia/hypoplasia of the tongue

Organism: Homo sapiens
Source: Harmonizome dataset HPO Gene-Disease Associations
Set type: phenotype
Association: gene-phenotype associations by mapping disease genes to disease phenotypes
Measurement: association by data aggregation

Absence or underdevelopment of the tongue. (Human Phenotype Ontology, HP_0010295)

Genes (24):
- BMP4 (bone morphogenetic protein 4)
- PRRX1 (paired related homeobox 1)
- DHCR7 (7-dehydrocholesterol reductase)
- RPGRIP1 (RPGR interacting protein 1)
- CC2D2A (coiled-coil and C2 domain containing 2A)
- TMEM67 (transmembrane protein 67)
- TRIM37 (tripartite motif containing 37)
- B9D1 (B9 domain containing 1)
- TCTN2 (tectonic family member 2)
- B9D2 (B9 domain containing 2)
- OTX2 (orthodenticle homeobox 2)
- NEK1 (NIMA related kinase 1)
- RBBP8 (RB binding protein 8, endonuclease)
- TMEM216 (transmembrane protein 216)
- TBX15 (T-box transcription factor 15)
- WDPCP (WD repeat containing planar cell polarity effector)
- TMEM231 (transmembrane protein 231)
- VPS13B (vacuolar protein sorting 13 homolog B)
- ECM1 (extracellular matrix protein 1)
- CEP290 (centrosomal protein 290)
- GLI3 (GLI family zinc finger 3)
- MKS1 (MKS transition zone complex subunit 1)
- PTDSS1 (phosphatidylserine synthase 1)
- RPGRIP1L (RPGRIP1 like)

Link: http://compbio.charite.de/hpoweb/showterm?id=HP:0010295
